Organism: Homo sapiens
Source: Harmonizome dataset MotifMap Predicted Transcription Factor Targets
Set type: transcription factor
Association: target gene-transcription factor associations predicted using known transcription factor binding site motifs
Measurement: association by computational motif search

Genes (75):
- ABCD1 (ATP binding cassette subfamily D member 1)
- ALDOA (aldolase, fructose-bisphosphate A)
- ANGPTL4 (angiopoietin like 4)
- ARSG (arylsulfatase G)
- BACH1 (BTB domain and CNC homolog 1)
- BAIAP2 (BAR/IMD domain containing adaptor protein 2)
- BEND6 (BEN domain containing 6)
- C11orf68 (chromosome 11 open reading frame 68)
- CACNA2D3 (calcium voltage-gated channel auxiliary subunit alpha2delta 3)
- CCR10 (C-C motif chemokine receptor 10)
- CLCN2 (chloride voltage-gated channel 2)
- CNTN1 (contactin 1)
- CPEB2 (cytoplasmic polyadenylation element binding protein 2)
- DDN (dendrin)
- DLG2 (discs large MAGUK scaffold protein 2)
- DNHD1 (dynein heavy chain domain 1)
- DUSP14 (dual specificity phosphatase 14)
- ENO1-AS1 (ENO1 antisense RNA 1)
- EPDR1 (ependymin related 1)
- EPHA1-AS1 (EPHA1 antisense RNA 1)
- EPHA2 (EPH receptor A2)
- ERCC6L2-AS1 (ERCC6L2 antisense RNA 1)
- FBXO44 (F-box protein 44)
- FGF11 (fibroblast growth factor 11)
- FGFR1 (fibroblast growth factor receptor 1)
- FKBP9 (FKBP prolyl isomerase 9)
- FTL (ferritin light chain)
- GDF5 (growth differentiation factor 5)
- GSE1 (Gse1 coiled-coil protein)
- HABP2 (hyaluronan binding protein 2)
- IFRD1 (interferon related developmental regulator 1)
- IL38 (interleukin 38)
- ITPKC (inositol-trisphosphate 3-kinase C)
- KCNMA1 (potassium calcium-activated channel subfamily M alpha 1)
- KRT18 (keratin 18)
- LENEP (lens epithelial protein)
- LIME1 (Lck interacting transmembrane adaptor 1)
- LINC00299 (long independently transcribed non-coding RNA 299)
- LINC00856 (long independently transcribed non-coding RNA 856)
- LINC00892 (long independently transcribed non-coding RNA 892)
- LINC02898 (long independently transcribed non-coding RNA 2898)
- LOC285847
- MAFG-AS1 (MAFG antisense RNA 1)
- MAP1LC3B2 (microtubule associated protein 1 light chain 3 beta 2)
- MAPRE3 (microtubule associated protein RP/EB family member 3)
- MET (MET proto-oncogene, receptor tyrosine kinase)
- MINDY4 (MINDY lysine 48 deubiquitinase 4)
- MT3 (metallothionein 3)
- MYOG (myogenin)
- NHSL3 (NHS like 3)
- PHETA1 (PH domain containing endocytic trafficking adaptor 1)
- PIANP (PILR alpha associated neural protein)
- PRDM1 (PR/SET domain 1)
- PRR7 (proline rich 7, synaptic)
- RASSF4 (Ras association domain family member 4)
- RIPOR1 (RHO family interacting cell polarization regulator 1)
- SCOC (short coiled-coil protein)
- SH2D2A (SH2 domain containing 2A)
- SH3BP2 (SH3 domain binding protein 2)
- SLC16A9 (solute carrier family 16 member 9)
- SLC43A2 (solute carrier family 43 member 2)
- SLCO3A1 (solute carrier organic anion transporter family member 3A1)
- SNX21 (sorting nexin family member 21)
- SRPX2 (sushi repeat containing protein X-linked 2)
- SYT8 (synaptotagmin 8)
- TBCCD1 (TBCC domain containing 1)
- TBK1 (TANK binding kinase 1)
- TLL1 (tolloid like 1)
- TLX2 (T cell leukemia homeobox 2)
- TMEM229B (transmembrane protein 229B)
- TNIK (TRAF2 and NCK interacting kinase)
- TOX2 (TOX high mobility group box family member 2)
- TSPAN8 (tetraspanin 8)
- ZC2HC1C (zinc finger C2HC-type containing 1C)
- ZEB2 (zinc finger E-box binding homeobox 2)

Gene list: MAF
v-maf avian musculoaponeurotic fibrosarcoma oncogene homolog. The protein encoded by this gene is a DNA-binding, leucine zipper-containing transcription factor that acts as a homodimer or as a heterodimer. Depending on the binding site and binding partner, the encoded protein can be a transcriptional activator or repressor. This protein plays a role in the regulation of several cellular processes, including embryonic lens fiber cell development, increased T-cell susceptibility to apoptosis, and chondrocyte terminal differentiation. Defects in this gene are a cause of juvenile-onset pulverulent cataract as well as congenital cerulean cataract 4 (CCA4). Two transcript variants encoding different isoforms have been found for this gene. [provided by RefSeq, Jan 2010] (NCBI Entrez Gene Database, 4094)
